lactosylceramide biosynthetic process
Canis lupus familiaris, Gene Ontology annotations

The chemical reactions and pathways resulting in the formation of lactosylceramides that begins with the synthesis of a disaccharide core 4-Gal-beta-1,4-Glc-ceramide. This core can be further elongated with the sequential addition of various carbohydrate units and is also the precursor for the synthesis of gangliosides, globosides and isoglobosides.

Identifier: GO:0001572
Synonyms: lacto-series glycosphingolipid biosynthesis; lactosylceramide anabolism; lactosylceramide biosynthesis; lactosylceramide formation; lactosylceramide synthesis
Parent terms: is a glycosphingolipid biosynthetic process; is a ceramide biosynthetic process
Aspect: biological process
Evidence codes: IEA electronic annotation

Genes annotated directly (1):
- B4GALT4 (beta-1,4-galactosyltransferase 4): involved in, IEA
